Set: HELLP syndrome
Species: Homo sapiens
Database: Enrichr library Rare Diseases GeneRIF ARCHS4 Predictions
Set type: genes associated with a disease
Resource: https://www.ncbi.nlm.nih.gov/gene/about-generif

Genes (200):
A1CF, A2M, ABCD1, ABCG8, ACAA1, ACOX2, ACSL1, ACSM5, ADH1A, ADH1B, ADH6, AFM, AGT, AGXT, AKR1C4, ALB, ALDH4A1, AMBP, ANG, ANGPTL3, ANO6, AOX1, APOA5, APOC1, APOC2,
APOC3, APOC4-APOC2, APOH, ARAP1, ARG1, ARHGAP31, ASGR2, ASL, BAAT, BCL3, BHMT2, C1R, C1RL, C1S, C2, C3, C4A, C4B, C4BPA, C5, C6, C8A, C8B, CD302, CD68,
CD93, CEBPB, CES1, CFB, CFH, CFHR5, CHST15, CPB2, CREG1, CTDSP1, CTSA, CTSZ, CYP27A1, CYP2C8, CYP2C9, CYP4F3, DPYS, EHD1, ENG, EPAS1, EPHX1, F11, F13B, F2, F5,
F7, F9, FCGRT, FGA, FGB, FGG, FGL1, FLVCR2, FNDC3B, FOSL2, FTCD, FURIN, GAA, GJB1, GK, GLYCTK, GNS, GRINA, GRN, GSN, GYS2, H6PD, HAO1, HEXB, HGD,
HGFAC, HNMT, HP, HPD, HPN, HPR, HPX, HSD17B6, ICAM1, IFNGR2, IGF2R, IL13RA1, ISY1-RAB43, ITIH1, ITIH2, ITIH3, ITIH4, KHNYN, KNG1, LAMP1, LRP10, MAN2B1, MAPKAPK2, MAT1A, MBL2,
MGAT1, MOB3C, MST1, MTND4P20, NAGLU, NINJ1, NUCB1, OAF, OGFR, ORM1, ORM2, OSGIN1, OTC, PAH, PDGFB, PFKFB3, PICALM, PLAUR, PLEKHO2, PLG, PLXND1, POR, PROC, PRODH2, PSAP,
PXDC1, RNF19B, RP4-608O15.3, RP5-966M1.6, RRBP1, RXRA, SAA4, SBNO2, SDF4, SDS, SEC16B, SELENOP, SERPINA1, SERPINA4, SERPINC1, SERPIND1, SERPINF2, SERPING1, SLC15A3, SLC22A1, SLC22A7, SLC2A2, SLC38A3, SLCO1B1, SPHK1,
SPSB1, SQOR, STAT3, STOM, TBC1D2B, TDO2, TF, TGFBR2, TGOLN2, TLN1, TLR2, TMBIM1, TMEM127, TNFRSF1A, TNIP1, TNS3, TOM1, TRIM25, UGT1A4, UGT2B10, UGT2B4, UGT2B7, VNN1, VTN, ZC3H12A
